Organism: Homo sapiens
Source: Enrichr library Rummagene transcription factors
Set type: gene sets mined from supplementary tables of open-access papers
Resource: https://rummagene.com/

Genes (56):
- COQ10A (coenzyme Q10A)
- TWSG1 (twisted gastrulation BMP signaling modulator 1)
- CSTF2T (cleavage stimulation factor subunit 2 tau variant)
- RASIP1 (Ras interacting protein 1)
- SPATA31A3 (SPATA31 subfamily A member 3)
- ADCY3 (adenylate cyclase 3)
- MSX1 (msh homeobox 1)
- RGSL1 (regulator of G protein signaling like 1)
- CHST10 (carbohydrate sulfotransferase 10)
- SPATA31A5 (SPATA31 subfamily A member 5)
- SHE (Src homology 2 domain containing E)
- SPATA31C1 (SPATA31 subfamily C member 1)
- SPPL2A (signal peptide peptidase like 2A)
- CLEC5A (C-type lectin domain containing 5A)
- ERGIC3 (ERGIC and golgi 3)
- MRPS10 (mitochondrial ribosomal protein S10)
- WNT2B (Wnt family member 2B)
- SIM2 (SIM bHLH transcription factor 2)
- SPATA31E1 (SPATA31 subfamily E member 1)
- INA (internexin neuronal intermediate filament protein alpha)
- IL4I1 (interleukin 4 induced 1)
- BCDIN3D (BCDIN3 domain containing RNA methyltransferase)
- ZNF821 (zinc finger protein 821)
- ZNF383 (zinc finger protein 383)
- GLTPD2 (glycolipid transfer protein domain containing 2)
- PBXIP1 (PBX homeobox interacting protein 1)
- FAM107B (family with sequence similarity 107 member B)
- ALG9 (ALG9 alpha-1,2-mannosyltransferase)
- CSF3 (colony stimulating factor 3)
- RPN1 (ribophorin I)
- SLC2A8 (solute carrier family 2 member 8)
- FANK1 (fibronectin type III and ankyrin repeat domains 1)
- BOK (BCL2 family apoptosis regulator BOK)
- TAF1A (TATA-box binding protein associated factor, RNA polymerase I subunit A)
- VAMP1 (vesicle associated membrane protein 1)
- CSF2RB (colony stimulating factor 2 receptor subunit beta)
- DERA (deoxyribose-phosphate aldolase)
- CLCN5 (Cl-/H+ antiporter 5)
- SPATA31A7 (SPATA31 subfamily A member 7)
- SLC30A5 (solute carrier family 30 member 5)
- MASP1 (MBL associated serine protease 1)
- BEX3 (brain expressed X-linked 3)
- LRRFIP2 (LRR binding FLII interacting protein 2)
- ENTHD1 (ENTH domain containing 1)
- SPATA31A1 (SPATA31 subfamily A member 1)
- RFESD (Rieske Fe-S domain containing)
- KIF26A (kinesin family member 26A)
- SPATA31A6 (SPATA31 subfamily A member 6)
- SLC71A1 (solute carrier family 71 member 1)
- RB1 (RB transcriptional corepressor 1)
- PTCH1 (patched 1)
- OR9Q2 (olfactory receptor family 9 subfamily Q member 2)
- PDK2 (pyruvate dehydrogenase kinase 2)
- SPATA31C2 (SPATA31 subfamily C member 2)
- SLC25A42 (solute carrier family 25 member 42)
- CTH (cystathionine gamma-lyase)

Set: PMC9727756-media-2.pdf-82-RAX2 RAX2
Study: PMC9727756
